Organism: Arabidopsis thaliana
Source: Gene Ontology annotations
Aspect: biological process
Evidence codes: IMP mutant phenotype; TAS traceable author statement

Genes annotated directly (3):
- DGD1 (UDP-Glycosyltransferase superfamily protein): acts upstream of or within, TAS PMID:15961080
- PHYLLO (2-oxoglutarate decarboxylase/hydro-lyase/magnesium ion-binding protein): acts upstream of or within, IMP PMID:16617180
- PSAG: acts upstream of or within, IMP PMID:15953472

GO term: photosystem I stabilization
The stabilization of the photosystem I protein complex, resulting from the phosphorylation of its structural protein subunits, in a cell actively involved in photosynthesis.
Identifier: GO:0042550
Parent terms: is a regulation of photosynthesis, light reaction
